Organism: Mus musculus
Source: Gene Ontology annotations
Aspect: biological process
Evidence codes: IEA electronic annotation; IMP mutant phenotype; ISO sequence orthology; ISS sequence or structural similarity; NAS non-traceable author statement

Genes annotated directly (29):
- Actb (actin, beta): involved in, NAS PMID:12215535
- Actl6a (actin-like 6A): involved in, NAS PMID:12215535
- Actl6b (actin-like 6B): involved in, NAS PMID:12215535
- Arid1a (AT-rich interaction domain 1A): involved in, NAS PMID:12215535
- Arid2 (AT-rich interaction domain 2): involved in, NAS PMID:12215535
- Bcl7a (B cell CLL/lymphoma 7A): involved in, NAS PMID:12215535
- Bcl7b (B cell CLL/lymphoma 7B): involved in, NAS PMID:12215535
- Bcl7c (B cell CLL/lymphoma 7C): involved in, NAS PMID:12215535
- Brd7 (bromodomain containing 7): involved in, NAS PMID:12215535
- Crebbp (CREB binding protein): involved in, ISO
- Cul4a (cullin 4A): acts upstream of or within, IMP (regulates nucleotide-excision repair) PMID:19481525
- Dpf1 (double PHD fingers 1): involved in, NAS PMID:12215535
- Dpf2 (double PHD fingers 2): involved in, NAS PMID:12215535
- Dpf3 (double PHD fingers 3): involved in, NAS PMID:12215535
- Ep300 (E1A binding protein p300): involved in, IEA; ISO
- Hmgb1 (high mobility group box 1): involved in, IMP PMID:18650382
- Kat7 (K(lysine) acetyltransferase 7): involved in, ISS; IEA; ISO
- Pbrm1 (polybromo 1): involved in, NAS PMID:12215535
- Phf10 (PHD finger protein 10): involved in, NAS PMID:12215535
- Rad52: acts upstream of or within, ISO PMID:19506022
- Smarca2 (SWI/SNF related BAF chromatin remodeling complex subunit ATPase 2): involved in, NAS PMID:12215535
- Smarca4 (SWI/SNF related, matrix associated, actin dependent regulator of chromatin, subfamily a, member 4): involved in, NAS PMID:12215535
- Smarcb1 (SWI/SNF related BAF chromatin remodeling complex subunit B1): involved in, NAS PMID:12215535
- Smarcc1 (SWI/SNF related BAF chromatin remodeling complex subunit C1): involved in, NAS PMID:12215535
- Smarcc2 (SWI/SNF related BAF chromatin remodeling complex subunit C2): involved in, NAS PMID:12215535
- Smarcd1 (SWI/SNF related BAF chromatin remodeling complex subunit D1): involved in, NAS PMID:12215535
- Smarcd2 (SWI/SNF related BAF chromatin remodeling complex subunit D2): involved in, NAS PMID:12215535
- Smarcd3 (SWI/SNF related BAF chromatin remodeling complex subunit D3): involved in, NAS PMID:12215535
- Smarce1 (SWI/SNF related BAF chromatin remodeling complex subunit E1): involved in, NAS PMID:12215535

Complexes and other annotated entities (31):
- Brain-specific SWI/SNF ATP-dependent chromatin remodeling complex, ARID1A-SMARCA2 variant: involved in, NAS PMID:12215535
- Brain-specific SWI/SNF ATP-dependent chromatin remodeling complex, ARID1A-SMARCA4 variant: involved in, NAS PMID:12215535
- Brain-specific SWI/SNF ATP-dependent chromatin remodeling complex, ARID1B-SMARCA2 variant: involved in, NAS PMID:12215535
- Brain-specific SWI/SNF ATP-dependent chromatin remodeling complex, ARID1B-SMARCA4 variant: involved in, NAS PMID:12215535
- Embryonic stem cell-specific SWI/SNF ATP-dependent chromatin remodeling complex: involved in, NAS PMID:12215535
- Muscle cell-specific SWI/SNF ATP-dependent chromatin remodeling complex, ACTL6A-ARID1A-SMARCA2 variant: involved in, NAS PMID:12215535
- Muscle cell-specific SWI/SNF ATP-dependent chromatin remodeling complex, ACTL6A-ARID1A-SMARCA4 variant: involved in, NAS PMID:12215535
- Muscle cell-specific SWI/SNF ATP-dependent chromatin remodeling complex, ACTL6A-ARID1B-SMARCA2 variant: involved in, NAS PMID:12215535
- Muscle cell-specific SWI/SNF ATP-dependent chromatin remodeling complex, ACTL6A-ARID1B-SMARCA4 variant: involved in, NAS PMID:12215535
- Muscle cell-specific SWI/SNF ATP-dependent chromatin remodeling complex, ACTL6B-ARID1A-SMARCA2 variant: involved in, NAS PMID:12215535
- Muscle cell-specific SWI/SNF ATP-dependent chromatin remodeling complex, ACTL6B-ARID1A-SMARCA4 variant: involved in, NAS PMID:12215535
- Muscle cell-specific SWI/SNF ATP-dependent chromatin remodeling complex, ACTL6B-ARID1B-SMARCA2 variant: involved in, NAS PMID:12215535
- Muscle cell-specific SWI/SNF ATP-dependent chromatin remodeling complex, ACTL6B-ARID1B-SMARCA4 variant: involved in, NAS PMID:12215535
- Neural progenitor-specific SWI/SNF ATP-dependent chromatin remodeling complex, ARID1A-SMARCA2 variant: involved in, NAS PMID:12215535
- Neural progenitor-specific SWI/SNF ATP-dependent chromatin remodeling complex, ARID1A-SMARCA4 variant: involved in, NAS PMID:12215535
- Neural progenitor-specific SWI/SNF ATP-dependent chromatin remodeling complex, ARID1B-SMARCA2 variant: involved in, NAS PMID:12215535
- Neural progenitor-specific SWI/SNF ATP-dependent chromatin remodeling complex, ARID1B-SMARCA4 variant: involved in, NAS PMID:12215535
- Neuron-specific SWI/SNF ATP-dependent chromatin remodeling complex, ARID1A-SMARCA2 variant: involved in, NAS PMID:12215535
- Neuron-specific SWI/SNF ATP-dependent chromatin remodeling complex, ARID1A-SMARCA4 variant: involved in, NAS PMID:12215535
- Neuron-specific SWI/SNF ATP-dependent chromatin remodeling complex, ARID1B-SMARCA2 variant: involved in, NAS PMID:12215535
- Neuron-specific SWI/SNF ATP-dependent chromatin remodeling complex, ARID1B-SMARCA4 variant: involved in, NAS PMID:12215535
- Polybromo-associated SWI/SNF ATP-dependent chromatin remodeling complex, ACTL6A variant: involved in, NAS PMID:12215535
- Polybromo-associated SWI/SNF ATP-dependent chromatin remodeling complex, ACTL6B variant: involved in, NAS PMID:12215535
- SWI/SNF ATP-dependent chromatin remodeling complex, ACTL6A-ARID1A-SMARCA2 variant: involved in, NAS PMID:12215535
- SWI/SNF ATP-dependent chromatin remodeling complex, ACTL6A-ARID1A-SMARCA4 variant: involved in, NAS PMID:12215535
- SWI/SNF ATP-dependent chromatin remodeling complex, ACTL6A-ARID1B-SMARCA2 variant: involved in, NAS PMID:12215535
- SWI/SNF ATP-dependent chromatin remodeling complex, ACTL6A-ARID1B-SMARCA4 variant: involved in, NAS PMID:12215535
- SWI/SNF ATP-dependent chromatin remodeling complex, ACTL6B-ARID1A-SMARCA2 variant: involved in, NAS PMID:12215535
- SWI/SNF ATP-dependent chromatin remodeling complex, ACTL6B-ARID1A-SMARCA4 variant: involved in, NAS PMID:12215535
- SWI/SNF ATP-dependent chromatin remodeling complex, ACTL6B-ARID1B-SMARCA2 variant: involved in, NAS PMID:12215535
- SWI/SNF ATP-dependent chromatin remodeling complex, ACTL6B-ARID1B-SMARCA4 variant: involved in, NAS PMID:12215535

Further genes annotated to more specific terms (1):
Ercc8

GO term: regulation of nucleotide-excision repair
Any process that modulates the frequency, rate or extent of nucleotide-excision repair.
Identifier: GO:2000819
Synonyms: regulation of NER; regulation of pyrimidine-dimer repair, DNA damage excision
Parent terms: is a regulation of DNA repair
Regulates: regulates nucleotide-excision repair
Child terms with annotated genes: regulation of transcription-coupled nucleotide-excision repair (1)
